Organism: Caenorhabditis elegans
Source: Gene Ontology annotations
Aspect: cellular component
Evidence codes: IBA biological aspect of ancestor

Genes annotated directly (1):
- pigm-1 (GPI alpha-1,4-mannosyltransferase I, catalytic subunit): part of, IBA

GO term: glycosylphosphatidylinositol-mannosyltransferase I complex
A protein complex that is involved in the transfer of the four mannoses in the GPI-anchor precursor. In yeast S. cerevisiae this complex consists of Pbn1p and Gpi14p and in rat this complex consists of PIG-X and PIG-M.
Identifier: GO:1990529
Parent terms: is a mannosyltransferase complex; is a endoplasmic reticulum protein-containing complex
